Set: hsa-miR-4462
Species: Homo sapiens
Database: Harmonizome dataset TargetScan Predicted Conserved microRNA Targets
Link: http://www.targetscan.org/cgi-bin/targetscan/vert_70/targetscan.cgi?mirg=hsa-miR-4462
Set type: microRNA
Association: target gene-microRNA associations predicted using conserved miRNA seed sequences
Measurement: association by computational motif search

Genes (21):
PCDH8, SLC16A3, ATP2A1, ABHD8, TAOK3, CADM3, MAFG, CSNK2A1, BARHL1, PITPNM3, INTS6, DDA1, ARHGAP36, BABAM2, ZIC1, WASF2, STX1B, ZDHHC3, INO80D, ANTXR2, CLYBL
